Organism: Macaca mulatta
Source: Gene Ontology annotations
Aspect: molecular function
Evidence codes: IEA electronic annotation

Genes annotated directly (1):
- CYP27A1 (cytochrome P450 family 27 subfamily A member 1): enables, IEA

Further genes annotated to more specific terms (7):
CH25H, CMAH, FA2H, FAXDC2, MSMO1, TYR, TYRP1

GO term: oxidoreductase activity, acting on paired donors, with incorporation or reduction of molecular oxygen, another compound as one donor, and incorporation of one atom of oxygen
Catalysis of an oxidation-reduction (redox) reaction in which hydrogen or electrons are transferred from each of two donors, and one atom of oxygen is incorporated into one donor.
Identifier: GO:0016716
Parent terms: is a monooxygenase activity; is a oxidoreductase activity, acting on paired donors, with incorporation or reduction of molecular oxygen
Child terms with annotated genes: C-4 methylsterol oxidase activity (3); tyrosinase activity (2); CMP-N-acetylneuraminate monooxygenase activity (1); cholesterol 26-hydroxylase activity (1); fatty acid 2-hydroxylase activity (1)
